Organism: Schizosaccharomyces pombe
Source: PomBase single-locus phenotype annotations

Genes whose perturbation gives this phenotype (1):
- hpz1 (zf-PARP type zinc finger protein Hpz1, implicated in DNA repair): hpz1delta (deletion, microscopy) PMID:22970243

Phenotype: increased rate of pre-replicative complex assembly
A cellular process phenotype observed in the vegetative growth phase of the life cycle in which the rate, or speed, of pre-replicative complex assembly is increased.
Identifier: FYPO:0003499
Synonyms: increased rate of pre-RC assembly; increased rate of pre-replicative complex assembly during vegetative growth
Parent terms: is a abnormal pre-replicative complex assembly
